Organism: Homo sapiens
Source: Harmonizome dataset Phosphosite Textmining Biological Term Annotations
Set type: biological term
Association: protein-biological term associations by occurrence of biological term in abstracts of publications describing phosphosite on protein
Measurement: association by text-mining

Genes (73):
AKT1, LIPE, PRKAA1, RPS6KB1, ANTXR2, PRDX2, MSN, ADRB3, DBI, MAPK14, PTK2, DNM2, SRC, OPRD1, PRKCD, RPS6KA1, NTRK1, EZR, CHEK2, VIM, TRPV1, KCNJ1, JAK1, MYL12B, ANTXR1,
GRIA1, JUNB, EEF2, OPRM1, ATM, CFL1, ACACA, LIMK1, RAF1, SYK, NOS3, SMC1A, CLTC, GSK3B, NBN, CAMK1, MARCKS, CTTN, STAT3, ADRB2, PRKD3, MAPK3, SHC1, FADD, MAP3K7,
CREB1, BAD, MITF, ADRA2A, GNAQ, PRKD1, RDX, MAP2K1, TP53, STAT1, GNG12, CAV1, GNAZ, PTK2B, MAPK8, ESR1, MAPK1, PLA2G4A, MAPT, SNAP25, PRKAB1, PPP1R12A, STAT5A

Set: toxin
